Organism: Homo sapiens
Source: Rat Genome Database disease ontology annotations
Evidence codes: EXP inferred from experiment; IAGP association of genotype and phenotype

Genes annotated directly (2):
- CLCN3 (Cl-/H+ antiporter 3): IAGP from ClinVar; IAGP from OMIM; IAGP from ClinVar PMID:24033266; 1 more
- RPGR (retinitis pigmentosa GTPase regulator): EXP from CTD; IAGP from ClinVar; IAGP from OMIM; 3 more

Disease: X-linked retinitis pigmentosa and sinorespiratory infections
A syndrome characterized by retinitis pigmentosa and recurrent respiratory infections with nasal ciliary abnormalities and hearing loss in some patients that has material basis in mutation in the RPGR gene on chromosome Xp11.4.
Identifier: DOID:0112124
Synonyms: primary ciliary dyskinesia-retinitis pigmentosa syndrome; RPSRDF; X-linked retinitis pigmentosa and sinorespiratory infections, with or without deafness
Parent terms: is a X-linked monogenic disease; is a retinitis pigmentosa; is a syndrome; is a Respiratory Tract Infections; is a Deafness
